Organism: Homo sapiens
Source: CellMarker 2.0
Tissue: Lymphoid tissue
Condition: B-cell Lymphoma

Marker genes (1):
- CD79A (CD79a molecule): experiment (PMID 34410386)

Cell type: B cell, Lymphoid tissue, B-cell Lymphoma
Cell Ontology: CL:0000236
Papers: The Oldest Co-opted gag Gene of a Human Endogenous Retrovirus Shows Placenta-Specific Expression and Is Upregulated in Diffuse Large B-Cell Lymphomas. Molecular biology and evolution 2021 (PMID 34410386)
